microRNA set: Bcl2l1
Species: Mus musculus
Database: miEAA, miRTarBase mature

microRNAs (1):
- mmu-miR-15a-5p
